# ATP-dependent peptidase activity

Organism: Pseudomonas aeruginosa PAO1
Source: Gene Ontology annotations
Aspect: molecular function
Evidence codes: IBA biological aspect of ancestor; IEA electronic annotation

Catalysis of the hydrolysis of peptide bonds, driven by ATP hydrolysis.

Genes annotated directly (3):
- lon (Lon protease): enables, IEA
- PA4576 (ATP-dependent protease): enables, IEA
- PA2189 (hypothetical protein): enables, IBA

Genes annotated directly: enables, IEA; IBA (4):
clpP1, ftsH, PA0779, PA3326

Identifier: GO:0004176
Parent terms: is a peptidase activity; is a ATP-dependent activity
